Organism: Homo sapiens
Source: CellMarker 2.0
Tissue: Periodontal ligament
Condition: normal

Marker genes (10):
- CD34 (CD34 molecule): experiment (PMID 28301220)
- CD44 (CD44 molecule (IN blood group)): experiment (PMID 28301220)
- ENG (endoglin): experiment (PMID 28301220)
- ITGAV (integrin subunit alpha V): reported as CD51; experiment (PMID 26674423)
- MCAM (melanoma cell adhesion molecule): reported as CD146; experiment (PMID 26674423)
- NGFR (nerve growth factor receptor): reported as CD271; experiment (PMID 26674423)
- PDGFRA (platelet derived growth factor receptor alpha): experiment (PMID 26674423)
- PTPRC (protein tyrosine phosphatase receptor type C): reported as CD45; experiment (PMID 28301220)
- STRO-1: experiment (PMID 19055131, 26674423)
- THY1 (Thy-1 cell surface antigen): reported as CD90; experiment (PMID 28301220)

Cell type: Mesenchymal stem cell, Periodontal ligament
Cell Ontology: CL:0000134
Papers: [Isolation, cultivation and characterisation of stem cells in human periodontal ligament]. Fogorvosi szemle 2008 (PMID 19055131) | Characterization of the osteogenic potential of mesenchymal stem cells from human periodontal ligament based on cell surface markers. International journal of oral science 2015 (PMID 26674423) | Periostin promotes migration, proliferation, and differentiation of human periodontal ligament mesenchymal stem cells. Connective tissue research 2017 (PMID 28301220)
